# R7B(WBbt:0008403)

Organism: Caenorhabditis elegans
Source: WormEnrichr library Anatomic Associations WormBase 2018
Set type: genes associated with an anatomical structure

Genes (31):
bbs-8, lov-1, pkd-2, stam-1, che-13, ldb-1, mab-20, ceh-13, eat-20, sop-3, bbs-5, bbs-2, che-2, flp-17, osm-12, flp-5, arl-6, osm-5, unc-130, nphp-4, nphp-1, arl-13, bbs-1, cwp-5, ins-2,
osm-9, klp-6, mec-6, atp-2, mab-3, flp-6
